# prechordal plate formation (GO:0021501)

Organism: Mus musculus
Source: miEAA, GO Annotations indirect mature

microRNAs (1):
mmu-miR-129-5p
